DNDI1417181
Homo sapiens, DGIdb

Targets (9):
- ATAD5 (ATPase family AAA domain containing 5): DTC
- EHMT2 (euchromatic histone lysine methyltransferase 2): DTC
- GMNN (geminin DNA replication inhibitor): DTC
- IDH1 (isocitrate dehydrogenase (NADP(+)) 1): DTC
- NFE2L2 (NFE2 like bZIP transcription factor 2): DTC
- PLK1 (polo like kinase 1): DTC
- SMAD3 (SMAD family member 3): DTC
- TARDBP (TAR DNA binding protein): DTC
- VDR (vitamin D receptor): DTC
